Sminthopsis dolichura: curated Gene Ontology annotations
Source: UniProt-GOA
Evidence codes: ISS sequence or structural similarity

mitochondrial inner membrane (cellular component, GO:0005743)
- MT-CYB (Cytochrome b): located in, ISS
